Organism: Homo sapiens
Source: Alliance of Genome Resources disease annotations
Evidence codes: IAGP association of genotype and phenotype

Associated genes (1):
- SOHLH1 (spermatogenesis and oogenesis specific basic helix-loop-helix 1): implicated, IAGP

Disease: spermatogenic failure 32
A spermatogenic failure characterized by nonobstructive azoospermia, absence of spermatogenic cells and a Sertoli cell-only phenotype in testes that has material basis in heterozygous mutation in the SOHLH1 gene on chromosome 9q34.3.
Identifier: DOID:0111925
Synonyms: SPGF32
Parent terms: is a autosomal dominant disease; is a spermatogenic failure
